Organism: Mus musculus
Source: MSigDB 2026.2.Mm, Mammalian Phenotype Ontology

Members (13):
Bmp4, Dnm1l, Eloa, Fam20b, Icmt, Men1, Nf1, Ola1, Pex11b, Ptk2, Rxra, Slc7a7, Tgfb1

Gene list: MP_DELAYED_HEPATIC_DEVELOPMENT
late onset of the induction and/or differentiation of the liver
Exact source: MP:0000597
